# ZBTB26 (zinc finger and BTB domain containing 26)

Organism: Homo sapiens
Source: ChEA3 tissue library, lymphatic
Content: genes co-expressed with the factor in samples of this tissue

Co-expressed genes (300):
POLG2, ZNF514, PRDM10, POC5, BORA, DCLRE1C, IREB2, ZNF786, ZNF770, ACYP1, OGA, TAMM41, HSPBAP1, AKAP10, VAMP1, ZNF782, ZNF776, PPWD1, PRP4K, AASDH, CLHC1, ZKSCAN8, NGLY1, TBX19, SF3B1,
MED23, ZNF419, S100PBP, DPP8, EPM2AIP1, CMTR2, ALG6, CERKL, C5orf63, ZNF594, BTAF1, HAUS3, RBM23, KCTD6, SLC9B1, MTBP, AD000671.6, STAG3L4, OSGEP, ZNF740, LUC7L3, TTC14, SIKE1, DOCK2, FAM111A,
ZNF24, DMTF1, SLF2, EXOSC8, SLC15A2, CAPZA1, TRAPPC6B, RMI1, CWC22, CCT6A2P, ZNF224, CD53, SUPT16H, DMC1, ZNF180, DCAF17, CRLF3, CPEB3, ZNF182, SRSF10, SETX, TRIM22, TRAPPC11, SLC25A53, ZNF510,
ZNF780B, PARP15, ZNF721, C2orf69, GPBP1L1, PNISR, NHLRC3, CNTRL, ZNF85, SRR, IFT80, KDM2B, WDSUB1, DDI2, NAPB, ZNF485, ZNF484, WDR41, POGLUT1, MRO, TGDS, HEATR5B, OGT, RAD1, ZNF540,
ZKSCAN4, ADAM3A, VRK2, RP11-564A8.8, KCNG4, INTS13, NAA40, ZNF614, C17orf67, DTWD2, RIPK3, RNFT1, NKTR, C10orf88, MITD1, ZNF20, ASB16, SACM1L, CEP76, ZNF317, TRAF3IP3, PSPN, CSTF2T, NEMF, GINS3,
PDS5A, CCDC150, RESF1, CGGBP1, SAMD9, MATR3, TNPO3, MTRF1, YTHDC2, CPSF6, GLE1, LRFN1, MBTD1, CTC-493P15.2, CTAGE7P, DUSP8P5, VHL, DDX17, PABIR3, RPL32P3, ZNF655, RNPC3, MLANA, CYFIP2, NR2C1,
ARL11, CCDC18, UBXN4, RP11-228M15.1, EMB, DAPP1, ADPGK, TRNT1, ZCCHC4, ORC2, PRPF40A, HNRNPH1, ZNF92, RP11-732A19.1, RP11-548K23.11, ZUP1, DOCK8, ST3GAL5, NLRC3, HEATR6, ERMN, DDX6, ABCA11P, ZMYM6, DCK,
PRPF38A, ASB14, UBE4A, ARMH3, SLFN13, NHLRC2, NAA16, LRRC34, TNFAIP8, SRSF1, U47924.6, FIRRM, SLFN14, INPP4A, ZFC3H1, POLR2CP1, RBM14, SCAF11, IFI16, ALG13, TTI1, HMG20A, INTS6L, HNRNPK, RPL36AP48,
USPL1, ZNF827, SLC25A46, PPP4R3B, GEMIN2, PHF11, RRP8, ANKRA2, SLC1A4, CORO1A, SYNRG, DOP1A, BTN2A3P, AC093162.5, CEP162, BTN2A2, TRAPPC8, BRD8, DIDO1, E2F3P1, CLK3, CES4A, IRAK4, ZNF195, DDX20,
MED31, DZIP3, RP11-216N14.7, ZNF346, ZNF84, RP11-366M4.11, ACTR2, ZNF841, RAB29, ARHGAP30, PPIP5K2, RABL2A, PSD4, GUF1, STMN1P1, DBF4, ZDHHC6, ZGRF1, RP11-33O4.2, SEPTIN6, RGPD8, ZNF292, RFC4, ACSBG2, DEPDC5,
ZBED10P, ZNF528, NMI, AC012513.4, INIP, CYP2R1, EFCAB13, NEK1, GMCL1, ZNF420, SAMD9L, BTN3A3, GORAB, ZCCHC8, ZNF480, SPG11, PTPN1, EXOSC3, CREBZF, RNF44, ZNF773, UBR1, DYNLT2, EXOG, CHIC1,
NEK9, NUP62, RASAL1, DROSHA, BCLAF1, MND1, GPR174, TGIF2-RAB5IF, TMEM69, DUSP28, ZNF354C, NSFP1, THOC1, SETDB1, RP11-835E18.4, PDILT, ZSCAN16, DOCK10, DDX5, MYSM1, GOLGA8B, RBM12, RPL9P33, CD84, C1orf74
